Organism: Escherichia coli K-12
Source: Gene Ontology annotations
Aspect: molecular function
Evidence codes: IBA biological aspect of ancestor; IDA direct assay; IEA electronic annotation

Genes annotated directly (1):
- rlmF (23S rRNA m(6)A1618 methyltransferase): enables, IDA PMID:18021804; IEA; IBA

GO term: 23S rRNA (adenine(1618)-N(6))-methyltransferase activity
Catalysis of the reaction: S-adenosyl-L-methionine + adenine(1618) in 23S rRNA = S-adenosyl-L-homocysteine + rRNA containing N(6)-methyladenine(1618) in 23S rRNA.
Identifier: GO:0052907
Parent terms: is a rRNA (adenine-N6-)-methyltransferase activity
